Kinase: ROCK2 (Rho associated coiled-coil containing protein kinase 2)
Species: Homo sapiens
Database: KEA3, PhosD.All library
Content: substrates predicted by PhosD

Predicted substrates (53):
ADAM15, ADAM19, ADAM9, AMPH, ASAP1, AURKA, BIN1, CD2AP, CDK2, CRMP1, DAPK3, DMPK, DPYSL2, DPYSL4, DPYSL5, DYRK1A, DYRK3, EGFL6, EGFR, F13A1, FYN, GSK3B, HIPK3, HLA-DQA1, IKBKE,
IL16, ILK, ITSN1, LATS1, LIMK1, LRRK2, MAP3K3, MAP4K3, MAST2, MICALL1, NFKBIA, NOTCH1, NUAK1, PAK2, PARD3, PPP1R12A, PRKG1, PTPRJ, RIPK3, ROCK1, ROCK2, SH3GL1, SH3GL2, SH3GL3, SH3KBP1,
STK16, TIAM2, TNIK
